Organism: Mus musculus
Source: Gene Ontology annotations
Aspect: biological process
Evidence codes: IMP mutant phenotype

Genes annotated directly (1):
- Bscl2 (BSCL2 lipid droplet biogenesis associated, seipin): involved in, IMP (part of lipid droplet organization) PMID:27806294

Further genes annotated to more specific terms (2):
Nr1h4, Lpin1

GO term: regulation of phosphatidic acid biosynthetic process
Any process that modulates the frequency, rate or extent of phosphatidic acid biosynthetic process.
Identifier: GO:1905693
Synonyms: regulation of phosphatidic acid anabolism; regulation of phosphatidic acid biosynthesis; regulation of phosphatidic acid formation; regulation of phosphatidic acid synthesis
Parent terms: is a regulation of phospholipid biosynthetic process
Regulates: regulates phosphatidic acid biosynthetic process
Child terms with annotated genes: negative regulation of phosphatidic acid biosynthetic process (1); positive regulation of phosphatidic acid biosynthetic process (1)
